ZNF850 (zinc finger protein 850)
Homo sapiens, ChEA3 tissue library, prostate

Content: genes co-expressed with the factor in samples of this tissue

Co-expressed genes (300):
ZNF382 NIBAN3 HYKK RP5-1000K24.2 MTO1 ZNF793 RP11-307A17.2 RPS6KA5 C5AR2 LRRC57 PCDHA4 KIR3DX1 SLC35E3 ZNF200 CYB5R5 MCF2L2 CA5A ZNF347 C4orf36 ACBD7 ZBTB8B ZNF506 ZNF665 OLA1P3 ZNF519
AL023806.1 FAM227A RP11-153M7.3 ZNF568 SLC14A2 ZNF431 FAM221A ZNF101 TOGARAM2 CACNA1A ALG11 SAG CACNG8 KLRD1 ZNF713 SLC27A5 ZNF8 KLHL6 RP11-10O17.1 ZNF891 ORC4 KIAA2012 C12orf76 ZNF470 RAD51D
RP11-455G16.1 GABPB2 HELB TEX9 EYS PDE6A ODF2L ZNF445 CCDC30 WDPCP ZNF383 C8orf34 ZNF670-ZNF695 TMEM192 CCDC125 TTC7B ZC3H11D ZNF557 ZNF554 GADL1 TSPAN10 ZNF675 CRYBB2P1 CCDC122 FAM241A
KIF6 STK33 RPAP2 TCF23 ZNF283 AP4S1 CFAP97D1 TAF8 ZNF562 ZBTB25 MIPOL1 WTIP HERC2P8 AGO3 TMEM45A KLHL33 TPH2 KYNU SLC7A14 ZFP14 HERC2P5 DPY19L2P2 SLFN12L DCDC1 SLC24A4
P2RX5-TAX1BP3 TCAF2 WHAMMP3 PARP15 SLC60A2 BLOC1S6 MORC4 ZNF268 ASB3 KPNA5 EFCAB6 ZNF549 SULT1B1 KIAA1328 FCAR ATP10B ZNF426 GSG1 ZNF829 FGF13 ARL10 KCNE4 SLC9A4 GPALPP1 ACOT11
HINFP C4BPB ATCAY SMAD2 WDR31 TMEM182 ZNF667 ZNF527 ZNF674 ZNF493 TRIM72 SFT2D2 HTN1 ANKS4B MGAT4C ATP9B TLCD2 SHC4 CLN5 CYB5R4 ABCA9 ZNF26 FSIP2 TSLIG3C ZNF70
FAM228B CDKL5 ABRAXAS1 GYG2P1 ZDHHC15 RP11-111M22.2 SCAI CFAP54 LRMDA ZNF611 GLIPR1L2 ANKLE1 PGBD4 LCLAT1 NANOG XKR4 TRIM73 ZNF225 DNAL1 SPN NOPCHAP1 CHST12 ADAMTSL3 KCNJ5 FRK
TRMT9B ZNF490 SPATA6L PLEKHA5 RP11-308D16.2 MTRFR XKR9 GALR1 TBC1D8B ERVW-1 TCTN1 ITK IRGQ NEDD4 MED9 TMEM212 MYLK3 ATP6V0A2 CATSPERG GNRHR2 CYSLTR1 DLEU1 KLF8 DRC8 IL12RB1
PPP5D1P TMEM266 ZNF37BP SHISA9 KCNV1 CTCFL ALG14 ZNF333 AKR1B15 SLC1A6 ABCC9 PEX26 MAB21L3 ASPA TMEM116 INO80C CAPS2 ASTN2 HTN3 MBD5 ZNF660 L2HGDH PAAF1 ATXN3 MYORG
POU5F2 CTC-281F24.3 INTU CTD-2554C21.2 ZNF556 COL28A1 ZKSCAN3 UGGT2 ZNF233 EXOSC6 GPR82 RNF125 GTF2IRD2 SPEF2 SLC4A8 TMC2 ZNF85 CNKSR3 ZSCAN30 ZSCAN5A ZBTB8A RNFT2 IYD LINC02898 RABGAP1L
ZNF429 OPHN1 SFXN2 MAGI2 RILPL2 OR7E94P ZNF321P HCAR1 ZNF234 SSTR2 MYO15A EPPIN ZNF141 B4GALNT2 IKZF3 TCEANC2 RP11-286N22.8 ZC3H12D ZNF774 HLA-DQA1 SCLY PTGES3L ZNF320 AC008072.1 LRRC74B
GPR155 TSSC2 AC073065.3 EFCAB11 ZNF124 FBXL20 RPP14 REL NECTIN4-AS1 WHAMMP2 ZNF280D PCBD2 PLA2G4C FOXL2NB ZNF19 AP3B2 OR7D2 C2CD3 PEAK1 MEFV PPP2R2B AL136097.1 AC156455.2 LIN28A ZNF439
